Regulatory T (Treg) cell, Blood, Lymphoma
Homo sapiens, CellMarker 2.0

Cell Ontology: CL:0000815
Papers: [Dendritic cells reduce the number and function of CD4+CD25+ cells in cytokine-induced killer cells]. Zhonghua yi xue za zhi 2006 (PMID 16405818)
Tissue: Blood
Condition: Lymphoma

Marker genes (2):
- CD4 (CD4 molecule): experiment (PMID 16405818)
- IL2RA (interleukin 2 receptor subunit alpha): reported as CD25; experiment (PMID 16405818)
